GO term: L-lactate dehydrogenase (NAD+) activity
Species: Macaca mulatta
Database: Gene Ontology annotations
Description: Catalysis of the reaction: (S)-lactate + NAD+ = pyruvate + NADH + H+.
Identifier: GO:0004459
Parent terms: is a L-2-hydroxycarboxylate dehydrogenase (NAD+) activity; is a L-lactate dehydrogenase activity
Aspect: molecular function
Evidence codes: IBA biological aspect of ancestor; IEA electronic annotation

Genes annotated directly (1):
- LDHA (lactate dehydrogenase A): enables, IEA; IBA

Genes annotated directly: enables, IBA; IEA (7):
LDHC, LOC696854, A0A5F8A282, A0A5F7ZCS3, LDHAL6B, LDHB, LDHAL6A
